Organism: Homo sapiens
Source: Enrichr library Rummagene transcription factors
Set type: gene sets mined from supplementary tables of open-access papers
Resource: https://rummagene.com/

Genes (26):
ADPGK, ANK2, BLOC1S3, CORO1C, CPNE2, CST3, GDPD3, GGA2, GPC4, GRSF1, HK3, HNRNPDL, HSP90AB1, HSP90AB3P, MLLT6, PHACTR1, PPIL2, RNF25, SASH1, SORBS1, STAT5A, TBX20, THOC6, TMED4, WNT8A,
ZC3HAV1

Gene list: PMC3573729-nl3042917 Si 005.xlsx-OWY Overlap With ANOVA-ORKIN SOX2 SOX2
Study: PMC3573729
